Phenotype: posterior macula
Species: Danio rerio
Database: ZFIN single-gene phenotypes, by affected structure or process
Description: Macula that is located in the developing posterior inner ear, and gives rise to the macula neglecta and the macula saccule. (See Anatomical Atlas entry for sensory patches of the ear by T. Whitfield.)
Identifier: ZFA:0000558
Synonyms: pm; posterior sensory patch; posteromedial macula
Parent terms: is a macula; part of macula communis
Child terms with annotated genes: hair cell posterior macula (14)
Aspect: zebrafish anatomy

Genes whose perturbation gives this phenotype (17):
- ant: (deformed) ant<m426/m426> ZDB-PUB-070629-12
- cdc14aa (cell division cycle 14Aa): (cilium length) AB + MO2-cdc14aa ZDB-PUB-121012-4; (cilium length) AB + MO1-cdc14aa ZDB-PUB-121012-4
- cep290 (centrosomal protein 290): (anatomical margin absent) cep290<sa1383/sa1383> ZDB-PUB-211216-18
- disp1 (dispatched RND transporter family member 1): (aplastic) disp1<tf18b/tf18b> ZDB-PUB-030304-16
- ext2 (exostosin glycosyltransferase 2): (absent) ext2<tw25e/tw25e> ZDB-PUB-220914-11; (decreased amount) ext2<tw25e/tw25e> ZDB-PUB-220914-11
- fgf3 (fibroblast growth factor 3): (has extra parts of type hair cell) fgf3<t21142/t21142> ZDB-PUB-141205-2; (increased size) fgf3<t21142/t21142> ZDB-PUB-141205-2
- fgf8a (fibroblast growth factor 8a): (decreased size) fgf8a<ti282a/ti282a> ZDB-PUB-141205-2; (has fewer parts of type hair cell) fgf8a<ti282a/ti282a> ZDB-PUB-141205-2
- hmx3a (H6 family homeobox 3a): (fused with anterior macula) hmx3a<su3/su3> (AB) ZDB-PUB-190426-5
- mif (macrophage migration inhibitory factor): (has fewer parts of type hair cell) WT + MO4-mif ZDB-PUB-110124-13
- mko: (deformed) mko<jj108/jj108> (AB) ZDB-PUB-070629-12
- neurog1 (neurogenin 1): (increased size) s356tTg + MO1-neurog1 ZDB-PUB-121205-2; (increased size) neurog1<hi1059Tg/hi1059Tg>; s356tTg ZDB-PUB-121205-2
- pgk1 (phosphoglycerate kinase 1): (decreased amount) pgk1<x40/x40> ZDB-PUB-200428-2
- smo (smoothened, frizzled class receptor): (aplastic) smo<b641/b641> (AB) ZDB-PUB-030304-16
- sox10 (SRY-box transcription factor 10): (mislocalised) sox10<t3/t3> ZDB-PUB-090112-20
- sparc (secreted protein, acidic, cysteine-rich (osteonectin)): (position) AB + MO3-sparc ZDB-PUB-080429-7
- tecta (tectorin alpha): (tether cell separated from sagitta) tecta<tl20e/tl20e> ZDB-PUB-150312-3
- trmu (tRNA 5-methylaminomethyl-2-thiouridylate methyltransferase): (cytochrome-c oxidase activity decreased occurrence) trmu<zf3047/zf3047> ZDB-PUB-180824-10; (succinate dehydrogenase activity decreased occurrence) trmu<zf3047/zf3047> ZDB-PUB-180824-10; (has fewer parts of type hair cell posterior macula mitochondrion) trmu<zf3047/zf3047> ZDB-PUB-180824-10

Further genes annotated to more specific terms (12):
kif3a, wars1, mib1, cdh2, chm, unm_ty85e, atp2b1a, clrn2, dctn2, neurod1, eya1, ush1c
